# NUB1

Organism: Homo sapiens
Source: miEAA, miRTarBase mature

microRNAs (3):
hsa-miR-124-3p, hsa-miR-183-5p, hsa-miR-10a-5p
